Organism: Dictyostelium discoideum
Source: Gene Ontology annotations
Aspect: molecular function
Evidence codes: IBA biological aspect of ancestor; IEA electronic annotation

Genes annotated directly (1):
- clmA (ANTH domain-containing protein): enables, IEA; IBA

GO term: 1-phosphatidylinositol binding
Binding to a phosphatidylinositol, a glycophospholipid with its sn-glycerol 3-phosphate residue is esterified to the 1-hydroxyl group of 1D-myo-inositol.
Identifier: GO:0005545
Parent terms: is a phospholipid binding
